Organism: Homo sapiens
Source: Enrichr library Orphanet Augmented 2021
Set type: genes associated with a disease
Resource: http://www.orphadata.org/

Genes (101):
- AADAC (arylacetamide deacetylase)
- ACE2 (angiotensin converting enzyme 2)
- ADGRG7 (adhesion G protein-coupled receptor G7)
- ADH1C (alcohol dehydrogenase 1C (class I), gamma polypeptide)
- ADH6 (alcohol dehydrogenase 6 (class V))
- AGR2 (anterior gradient 2, protein disulphide isomerase family member)
- AKR1B10 (aldo-keto reductase family 1 member B10)
- ANXA8L1 (annexin A8 like 1)
- ARL14 (ARF like GTPase 14)
- ATP8B1 (ATPase phospholipid transporting 8B1)
- B3GNT3 (UDP-GlcNAc:betaGal beta-1,3-N-acetylglucosaminyltransferase 3)
- BAIAP2L1 (BAR/IMD domain containing adaptor protein 2 like 1)
- C1orf116 (chromosome 1 open reading frame 116)
- C1orf210 (chromosome 1 open reading frame 210)
- C6orf132 (chromosome 6 open reading frame 132)
- CBLC (Cbl proto-oncogene C)
- CDCP1 (CUB domain containing protein 1)
- CDH1 (cadherin 1)
- CEACAM5 (CEA cell adhesion molecule 5)
- CFB (complement factor B)
- CGN (cingulin)
- CHMP4C (charged multivesicular body protein 4C)
- CLDN1 (claudin 1)
- CLDN4 (claudin 4)
- COL17A1 (collagen type XVII alpha 1 chain)
- CYP2C18 (cytochrome P450 family 2 subfamily C member 18)
- CYP4F11 (cytochrome P450 family 4 subfamily F member 11)
- DMBT1 (deleted in malignant brain tumors 1)
- DSP (desmoplakin)
- DUOX2 (dual oxidase 2)
- EHF (ETS homologous factor)
- ELF3 (E74 like ETS transcription factor 3)
- ESRP1 (epithelial splicing regulatory protein 1)
- ESRP2 (epithelial splicing regulatory protein 2)
- FBLIM1 (filamin binding LIM protein 1)
- FGFBP1 (fibroblast growth factor binding protein 1)
- FUT3 (fucosyltransferase 3 (Lewis blood group))
- FXYD3 (FXYD domain containing ion transport regulator 3)
- GJB3 (gap junction protein beta 3)
- GJB4 (gap junction protein beta 4)
- GPR39 (G protein-coupled receptor 39)
- GPX2 (glutathione peroxidase 2)
- GRB7 (growth factor receptor bound protein 7)
- IL22RA1 (interleukin 22 receptor subunit alpha 1)
- INAVA (innate immunity activator)
- IRF6 (interferon regulatory factor 6)
- ITGB6 (integrin subunit beta 6)
- KRT15 (keratin 15)
- KRT6A (keratin 6A)
- KRT8 (keratin 8)
- LAD1 (ladinin 1)
- LAMA3 (laminin subunit alpha 3)
- LAMB3 (laminin subunit beta 3)
- LAMC2 (laminin subunit gamma 2)
- MALL (mal, T cell differentiation protein like)
- MARVELD2 (MARVEL domain containing 2)
- MARVELD3 (MARVEL domain containing 3)
- MET (MET proto-oncogene, receptor tyrosine kinase)
- MISP (mitotic spindle positioning)
- MLPH (melanophilin)
- MOCOS (molybdenum cofactor sulfurase)
- MOGAT2 (monoacylglycerol O-acyltransferase 2)
- MUC13 (mucin 13, cell surface associated)
- MUC2 (mucin 2, oligomeric mucus/gel-forming)
- MYO5B (myosin VB)
- NIPAL1 (NIPA like domain containing 1)
- PIGR (polymeric immunoglobulin receptor)
- PKP3 (plakophilin 3)
- PRSS8 (serine protease 8)
- PTGR1 (prostaglandin reductase 1)
- PTPN3 (protein tyrosine phosphatase non-receptor type 3)
- RASSF6 (Ras association domain family member 6)
- RIPK4 (receptor interacting serine/threonine kinase 4)
- S100A14 (S100 calcium binding protein A14)
- SAA1 (serum amyloid A1)
- SAA2 (serum amyloid A2)
- SACK1B (scaffolding CK1 anchoring protein B)
- SCEL (sciellin)
- SCNN1A (sodium channel epithelial 1 subunit alpha)
- SDC1 (syndecan 1)
- SDCBP2 (syndecan binding protein 2)
- SERINC2 (serine incorporator 2)
- SERPINB5 (serpin family B member 5)
- SFN (stratifin)
- SH2D4A (SH2 domain containing 4A)
- SH3RF2 (SH3 domain containing ring finger 2)
- SHROOM3 (shroom family member 3)
- SLC17A4 (solute carrier family 17 member 4)
- SLC5A1 (solute carrier family 5 member 1)
- SOWAHB (sosondowah ankyrin repeat domain family member B)
- STAP2 (signal transducing adaptor family member 2)
- TMEM184A (transmembrane protein 184A)
- TMPRSS2 (transmembrane serine protease 2)
- TMPRSS4 (transmembrane serine protease 4)
- TRIM29 (tripartite motif containing 29)
- TRIM31 (tripartite motif containing 31)
- TSPAN1 (tetraspanin 1)
- UGT1A10 (UDP glucuronosyltransferase family 1 member A10)
- UGT1A4 (UDP glucuronosyltransferase family 1 member A4)
- UGT1A6 (UDP glucuronosyltransferase family 1 member A6)
- XDH (xanthine dehydrogenase)

Gene list: Xanthinuria type I ORPHA:93601
